# aortic aneurysm, familial thoracic 6

Organism: Homo sapiens
Source: GenCC gene-disease validity submissions

Genes (1):
- ACTA2 (actin alpha 2, smooth muscle): strong (autosomal dominant, Labcorp Genetics (formerly Invitae)) PMID:17994018 PMID:21212136

Identifier: MONDO:0012730
